GO term: positive regulation of retrograde protein transport, ER to cytosol
Species: Homo sapiens
Database: Gene Ontology annotations
Description: Any process that activates or increases the frequency, rate or extent of retrograde protein transport, ER to cytosol.
Identifier: GO:1904154
Synonyms: positive regulation of protein dislocation from ER; positive regulation of protein retrotranslocation from ER; positive regulation of retrograde protein transport, endoplasmic reticulum to cytosol; up regulation of protein dislocation from ER; up regulation of retrograde protein transport, endoplasmic reticulum to cytosol; up regulation of retrograde protein transport, ER to cytosol
Parent terms: is a positive regulation of protein transport; is a regulation of retrograde protein transport, ER to cytosol
Regulates: positively regulates retrograde protein transport, ER to cytosol
Aspect: biological process
Evidence codes: IDA direct assay; IEA electronic annotation; IGI genetic interaction; IMP mutant phenotype

Genes annotated directly (3):
- EDEM2 (ER degradation enhancing alpha-mannosidase like protein 2): involved in, IGI with EDEM1 PMID:24200403; IMP PMID:24200403; IEA
- EDEM1 (ER degradation enhancing alpha-mannosidase like protein 1): involved in, IGI with EDEM2 PMID:24200403; IMP PMID:24200403; IEA
- BCAP31 (B cell receptor associated protein 31): involved in, IDA (has input CFTR) PMID:18555783
